Organism: Drosophila melanogaster
Source: FlyBase phenotype annotations (phenotypic class, or the anatomical structure affected)

Genes whose perturbation gives this phenotype (18):
- Pink1 (PTEN-induced putative kinase 1): Pink1<5> PMID:19118185
- CG42699 (uncharacterized protein): Cep162<1> (decreased number, spermatogenesis) PMID:38442096
- tbrd-2 (testis-specifically expressed bromodomain containing protein-2): tbrd-2<HR1> PMID:25652540
- Grip163 (Grip163): Grip163<Δ11> PMID:39448788
- POLDIP2 (Polymerase (DNA-directed), delta interacting protein 2): POLDIP2<del> PMID:39934414
- Det (Deterin): Det<Z2775> (heat sensitive) PMID:21865602
- Rubicon (rubicon): Rubicon<Δ8> (fertilized egg stage) PMID:38977659; Rubicon<Δ13> (fertilized egg stage) PMID:38977659; Rubicon<Δ10> (fertilized egg stage) PMID:38977659; 1 more
- mfrn (mitoferrin): mfrn<SH115> PMID:20565922
- tous (testes of unusual size): tous<MB01614> PMID:34822845
- sac (sterile affecting ciliogenesis): sac<MB11257> PMID:34822845
- dbf (doublefault): dbf<1> PMID:31645358
- Drp1 (Dynamin related protein 1): Drp1<KG03815> (germline clone) PMID:18690063
- Dic61B (Dynein intermediate chain at 61B): Dic61B<ms21> PMID:22145020
- ref(2)P (refractory to sigma P): ref(2)P<od3> PMID:24157867; ref(2)P<od2> PMID:24157867
- tbrd-1 (testis-specifically expressed bromodomain containing protein-1): tbrd-1<2> PMID:25652540
- wam (wampa): wam<KO> PMID:32387369
- scra (scraps): scra<03427> (germline clone) PMID:20237160
- milt (milton): milt<92> (germline clone) PMID:18690063

Phenotype: mitochondrial derivative
